protein O-linked glycosylation via galactose
Mus musculus, Gene Ontology annotations

A glycoprotein biosynthetic process starting with the covalent linkage of galactose via a beta-glycosidic bond to the oxygen atom of the hydroxyl group of a hydroxyproline, a hydroxylysine, a serine or a threonine in a protein, which can be further elongated with the sequential addition of sugar units resulting in the formation of a protein O-linked glycan. Hydroxylysine modification occurs in the endoplasmic reticulum and is predominantly found in collagen. Hydroxyproline modification occurs in the Golgi and is found only in plant proteins.

Identifier: GO:0180062
Parent terms: is a protein O-linked glycosylation
Aspect: biological process
Evidence codes: IEA electronic annotation; ISO sequence orthology; ISS sequence or structural similarity

Genes annotated directly (2):
- Colgalt1 (collagen beta(1-O)galactosyltransferase 1): involved in, IEA; ISO
- Plod3 (procollagen-lysine, 2-oxoglutarate 5-dioxygenase 3): involved in, ISS; IEA; ISO
